# MEF2C (myocyte enhancer factor 2C)

Organism: Homo sapiens
Source: ChEA3 tissue library, lymphatic
Content: genes co-expressed with the factor in samples of this tissue

Co-expressed genes (300):
SCIMP, UVRAG, BCL11A, TEX9, NMNAT1, RASGRP3, USP6NL, SYNE3, HVCN1, DMAC2L, LRCH3, NANOG, CD180, ZNF546, EBPL, PKD2L2, BCAS4, AMZ1, TNFRSF13C, KB-1980E6.2, PCDHGA6, BMP2K, MARCHF1, GBGT1, ZNF774,
ST3GAL2, RP11-12J10.3, HLA-DQB1, PNOC, WNT2B, ITSN2, SNX22, LILRB1, ADAM28, PFN1P2, NLK, INKA1, CTA-246H3.8, LYL1, IL9RP3, RPL13AP6, FCHSD2, RP11-564A8.4, HLA-DQA1, TRIM72, ATCAY, SCAND2P, ALG14, PCDHGA5, SLC9A7,
PLEKHG7, RPL32P1, CLCN6, NKAP, ZNF765, SLC35E3, VPS26AP1, MAPKAPK5, STKLD1, BICD1, PEX26, DENND5B, SHISAL2A, HLA-DPB1, RAP1AP, ZNF268, CHST12, AP000769.1, TSPAN10, ZNF329, C2orf92, EBF1, CTD-2245F17.3, FBXL2, ZBTB20,
ABRAXAS1, HLA-DPB2, WDFY4, STX7, IKZF3, ZNF790, ZNF626, PAQR7, B3GALT1, TRIM56, C15orf40, ANKRD18DP, DCAF13P2, LIMD1, MPV17L, DISP2, ZNF793, MICAL3, SSTR2, H2BP2, ZNF891, KLHL5, PGGT1B, RPS19P6, MS4A1,
DNAL1, POLK, ZRSR2P1, RP3-340H11.2, HMBOX1, SLC12A3, TSGA13, DNAJC10, ZNF383, MED28, CSNK1A1L, AC156455.2, RP11-159K7.1, TMEM192, SWAP70, CPNE5, ZNF525, SLC60A2, ART3, CIITA, TMEM154, COCH, KCNG1, KCNMB3, SEL1L3,
ZNF470, LRP2BP, NDUFV3, WDR17, BANK1, BTLA, P2RX5-TAX1BP3, FMNL3, POU2AF1, ZBTB32, MPIG6B, SIGLEC14, CCDC32, ZNF791, RPL17P40, MYCBP2, ITPR1, SMG1P1, RP11-58E21.1, PAX5, HLA-V, RP11-161H23.10, NPAP1P6, TIAM2, CIR1P2,
AP002381.2, CDC40, GNB4, WTIP, P2RY12, NIN, KCNH8, DIRAS2, HLA-DOA, POLR2J3, LMNTD1, RP1-3E10.2, ENSAP1, SIGLEC10, IGLL3P, GPN2, PLD4, ZFP14, RP11-395A23.1, RUNDC1, ZFAT, ZNF555, SHISA8, SAG, HMGB1P21,
ZNF785, OPA3, ZNF813, LPAR5, RPL41P2, PRAG1, GGA2, RP11-503N18.5, NPHP3-ACAD11, TMEM131, RP11-473P24.2, NEK6, L3MBTL1, GANC, CD40, RAB30, CROCCP3, ZNF506, AD000091.3, SPOPL, PPP1R2P10, SLC7A5P2, TTN, AC006028.11, PGBD4,
DGKD, ARL11, L3MBTL3, PIP5K1B, DDX50P1, ZC3H6, LARGE2, HNRNPA1P54, RP11-815I9.3, LRIG2, CCDC122, PDLIM1P1, OR13I1P, GRAMD1C, GATAD1, RELT, RPL23AP32, DSE, WHAMMP3, TLK2, RP11-381O7.3, EXOSC6, ARL10, MAP3K1, SETBP1,
RPL23AP17, SBF2, LRRD1, SLITRK5, UBE2L4, AKAP13, HSD17B13, ZNF587P1, GEMIN6, PLEKHO1, BTBD6P1, RP11-403N16.5, PCDHGA8, MLYCD, TULP4, CD37, FAM221A, FRG1HP, ZNF860, KCNK12, RP3-449O17.1, FSCN2, POLD4, NOS1, XXBAC-BCX105G6.12,
COL19A1, FGD2, ZNF556, PHOX2A, GRAPL, TLR6, FBXW8, ZNF442, RP11-346I3.2, RPL23AP86, DLEU1, RPP14, METTL21A, TCF4, SIGLEC8, ZDHHC24, PHLPP2, PPP5D1P, VENTX, CFAP97D1, ZNF283, SLC28A2, ATP6V0A2, INO80, MTCO2P33,
TRIM38, ARID1B, TBC1D27P, OR52P1, FRRS1L, ZNF583, RHOBTB2, HNRNPU, AC002400.1, RP11-432M8.18, FBXW7, FAM153CP, EFCAB11, RP11-330M2.4, ATOSA, PCDHGA1, GUSBP2, TAF1, IMMP1LP3, ZSCAN5A, CCDC200, TMEM236, CLIP2, TPMTP2, SLC25A51
